Organism: Macaca mulatta
Source: Gene Ontology annotations
Aspect: biological process
Evidence codes: IEA electronic annotation

Genes annotated directly (1):
- SFRP1 (secreted frizzled related protein 1): involved in, IEA

GO term: negative regulation of B cell differentiation
Any process that stops, prevents, or reduces the frequency, rate or extent of B cell differentiation.
Identifier: GO:0045578
Synonyms: down regulation of B cell differentiation; down-regulation of B cell differentiation; downregulation of B cell differentiation; negative regulation of B lymphocyte differentiation; negative regulation of B-cell differentiation; negative regulation of B-lymphocyte differentiation
Parent terms: is a regulation of B cell differentiation; is a negative regulation of lymphocyte differentiation; is a negative regulation of B cell activation
Regulates: negatively regulates B cell differentiation
